Organism: Homo sapiens
Source: Gene Ontology annotations
Aspect: biological process
Evidence codes: IBA biological aspect of ancestor; IDA direct assay; IEA electronic annotation; IMP mutant phenotype; ISS sequence or structural similarity; NAS non-traceable author statement; TAS traceable author statement

Genes annotated directly (59):
- ATG12 (autophagy related 12): involved in, IMP PMID:25484072; IEA
- ATG13 (autophagy related 13): involved in, NAS PMID:40442316
- ATG14 (autophagy related 14): involved in, IMP (part of cellular response to starvation) PMID:23878393; NAS PMID:40442316
- ATG16L1 (autophagy related 16 like 1): involved in, IDA PMID:29317426; IDA PMID:33586810; TAS; IEA
- ATG5 (autophagy related 5): involved in, IMP PMID:25484072
- BECN1 (beclin 1): involved in, NAS PMID:40442316; ISS; IEA
- CHMP2A (charged multivesicular body protein 2A): involved in, TAS PMID:20588296
- CHMP2B (charged multivesicular body protein 2B): involved in, TAS PMID:20588296
- CHMP3 (charged multivesicular body protein 3): involved in, TAS PMID:20588296
- CHMP4A (charged multivesicular body protein 4A): involved in, TAS PMID:20588296
- CHMP4B (charged multivesicular body protein 4B): involved in, TAS PMID:20588296
- CHMP4C (charged multivesicular body protein 4C): involved in, TAS PMID:20588296
- CHMP6 (charged multivesicular body protein 6): involved in, TAS PMID:20588296
- HDAC10 (histone deacetylase 10): involved in, IMP PMID:23801752
- HGS (hepatocyte growth factor-regulated tyrosine kinase substrate): involved in, TAS PMID:20588296; IEA
- KLHL3 (kelch like family member 3): involved in, TAS (has input WNK4) PMID:26349538
- MAP1LC3A (microtubule associated protein 1 light chain 3 alpha): involved in, IDA PMID:28223137
- MAP1LC3B (microtubule associated protein 1 light chain 3 beta): involved in, IDA PMID:28223137
- MAP1LC3C (microtubule associated protein 1 light chain 3 gamma): involved in, IDA PMID:28223137; IEA
- MVB12A (multivesicular body subunit 12A): involved in, TAS PMID:20588296
- NBR1 (NBR1 autophagy cargo receptor): involved in, IDA PMID:19250911; IBA
- PDCD6IP (programmed cell death 6 interacting protein): involved in, ISS
- PIK3C3 (phosphatidylinositol 3-kinase catalytic subunit type 3): involved in, NAS PMID:40442316; TAS; ISS; IEA
- PIK3R4 (phosphoinositide-3-kinase regulatory subunit 4): involved in, NAS PMID:40442316; IEA
- PLAA (phospholipase A2 activating protein): involved in, IMP PMID:27753622; IBA
- RAB2A (RAB2A, member RAS oncogene family): involved in, IMP PMID:28483915; IEA
- RB1CC1 (RB1 inducible coiled-coil 1): involved in, NAS PMID:40442316
- SEC22B (SEC22 homolog B, vesicle trafficking protein): involved in, NAS PMID:25686604
- SNAP29 (synaptosome associated protein 29): involved in, NAS PMID:25686604
- SNAP47 (synaptosome associated protein 47): involved in, NAS PMID:38182888
- SNF8 (SNF8 subunit of ESCRT-II): involved in, TAS PMID:20588296; IMP PMID:38423010
- SQSTM1 (sequestosome 1): involved in, IMP PMID:20168092; IMP PMID:22622177; IDA PMID:27498865; IDA (part of protein catabolic process) PMID:30612879; 3 more
- STAM (signal transducing adaptor molecule): involved in, TAS PMID:20588296; IEA
- STAM2 (signal transducing adaptor molecule 2): involved in, TAS PMID:20588296; IEA
- STX17 (syntaxin 17): involved in, NAS PMID:25686604; NAS PMID:38182888
- STX4 (syntaxin 4): involved in, NAS PMID:25686604
- TBC1D5 (TBC1 domain family member 5): involved in, IMP PMID:24603492
- TCIRG1 (T cell immune regulator 1, ATPase H+ transporting V0 subunit a3): involved in, ISS
- TECPR1 (tectonin beta-propeller repeat containing 1): involved in, IMP PMID:25484072; IDA PMID:37409525
- TMEM74 (transmembrane protein 74): involved in, IMP PMID:18294959
- TSG101 (tumor susceptibility 101): involved in, TAS PMID:20588296; IEA
- UBQLN1 (ubiquilin 1): involved in, IMP PMID:20529957
- UBXN6 (UBX domain protein 6): involved in, IMP PMID:27753622
- ULK1 (unc-51 like autophagy activating kinase 1): involved in, NAS PMID:40442316; TAS
- VAMP7 (vesicle associated membrane protein 7): involved in, NAS PMID:25686604; NAS PMID:38182888
- VAMP8 (vesicle associated membrane protein 8): involved in, NAS PMID:25686604; NAS PMID:38182888
- VCP (valosin containing protein): involved in, IMP PMID:27753622
- VPS25 (vacuolar protein sorting 25 homolog): involved in, TAS PMID:20588296; IEA
- VPS28 (VPS28 subunit of ESCRT-I): involved in, TAS PMID:20588296; IEA
- VPS36 (vacuolar protein sorting 36 homolog): involved in, TAS PMID:20588296
- VPS37A (VPS37A subunit of ESCRT-I): involved in, TAS PMID:20588296; IEA
- VPS37B (VPS37B subunit of ESCRT-I): involved in, TAS PMID:20588296; IEA
- VPS37C (VPS37C subunit of ESCRT-I): involved in, TAS PMID:20588296; IEA
- VPS37D (VPS37D subunit of ESCRT-I): involved in, TAS PMID:20588296
- VPS4A (vacuolar protein sorting 4 homolog A): involved in, NAS PMID:20588296
- VPS4B (vacuolar protein sorting 4 homolog B): involved in, NAS PMID:20588296
- VTA1 (vesicle trafficking 1): involved in, NAS PMID:20588296
- YOD1 (YOD1 deubiquitinase): involved in, IMP PMID:27753622
- ZFYVE1 (zinc finger FYVE-type containing 1): involved in, IDA PMID:25578879

Genes annotated directly: involved in, IBA (9):
- RAB3GAP2 (RAB3 GTPase activating non-catalytic protein subunit 2)
- VTI1A (vesicle transport through interaction with t-SNAREs 1A)
- VTI1B (vesicle transport through interaction with t-SNAREs 1B)
- VPS13A (vacuolar protein sorting 13 homolog A)
- EI24 (EI24 autophagy associated transmembrane protein)
- VPS41 (VPS41 subunit of HOPS complex)
- UVRAG (UV radiation resistance associated)
- VPS13D (vacuolar protein sorting 13 homolog D)
- VPS13C (vacuolar protein sorting 13 homolog C)

Genes annotated directly: involved in, TAS (8):
PRKN, MTMR14, TBK1, PGAM5, MTMR3, PINK1, ATG4B, SRC

Genes annotated directly: involved in, IEA (6):
- GABARAP (GABA type A receptor-associated protein)
- GABARAPL1 (GABA type A receptor associated protein like 1)
- GABARAPL2 (GABA type A receptor associated protein like 2)
- GABARAPL3 (GABA type A receptor associated protein like 3 (pseudogene))
- RAB2B (RAB2B, member RAS oncogene family)
- WDFY3 (WD repeat and FYVE domain containing 3)

Complexes and other annotated entities (7):
- ATG13-ATG14-BECN1-PIK3C3-PIK3R4-RB1CC1, autophagy initiation complex: involved in, NAS PMID:40442316
- ATG5-ATG12-TECPR1 complex: involved in, IMP PMID:25484072
- SNARE complex STX17-SNAP29-VAMP7: involved in, NAS PMID:25686604
- SNARE complex STX17-SNAP29-VAMP8: involved in, NAS PMID:25686604
- SNARE complex STX17-SNAP47-VAMP7: involved in, NAS PMID:38182888
- SNARE complex STX17-SNAP47-VAMP8: involved in, NAS PMID:38182888
- SNARE complex STX4-SNAP29-SEC22b: involved in, NAS PMID:25686604

Further genes annotated to more specific terms (135):
- ABI2 (abl interactor 2)
- ACBD5 (acyl-CoA binding domain containing 5)
- AFG2B (AAA ATPase AFG2B)
- AMBRA1 (autophagy and beclin 1 regulator 1)
- AP4M1 (adaptor related protein complex 4 subunit mu 1)
- ARFIP2 (ARF interacting protein 2)
- ARHGAP26 (Rho GTPase activating protein 26)
- ARL8B (ARF like GTPase 8B)
- ARMC3 (armadillo repeat containing 3)
- ATG10 (autophagy related 10)
- ATG101 (autophagy related 101)
- ATG2A (autophagy related 2A)
- ATG2B (autophagy related 2B)
- ATG3 (autophagy related 3)
- ATG4A (autophagy related 4A cysteine peptidase)
- ATG4C (autophagy related 4C cysteine peptidase)
- ATG4D (autophagy related 4D cysteine peptidase)
- ATG7 (autophagy related 7)
- ATG9A (autophagy related 9A)
- ATG9B (autophagy related 9B)
- ATM (ATM serine/threonine kinase)
- ATP13A2 (ATPase cation transporting 13A2)
- ATP2A2 (ATPase sarcoplasmic/endoplasmic reticulum Ca2+ transporting 2)
- ATP6V0A1 (ATPase H+ transporting V0 subunit a1)
- ATP6V0A2 (ATPase H+ transporting V0 subunit a2)
- ATP6V0A4 (ATPase H+ transporting V0 subunit a4)
- AUP1 (AUP1 lipid droplet regulating VLDL assembly factor)
- BAG3 (BAG cochaperone 3)
- BCAS3 (BCAS3 microtubule associated cell migration factor)
- BECN2 (beclin 2)
- BNIP3 (BCL2 interacting protein 3)
- C9orf72 (C9orf72-SMCR8 complex subunit)
- CALCOCO2 (calcium binding and coiled-coil domain 2)
- CALM1 (calmodulin 1)
- CCPG1 (cell cycle progression 1)
- CHMP1A (charged multivesicular body protein 1A)
- CHMP1B (charged multivesicular body protein 1B)
- CHMP4BP1 (charged multivesicular body protein 4B pseudogene 1)
- CHMP5 (charged multivesicular body protein 5)
- CHMP7 (charged multivesicular body protein 7)
- CLEC16A (C-type lectin domain containing 16A)
- CLN3 (CLN3 lysosomal/endosomal transmembrane protein, battenin)
- CTSK (cathepsin K)
- DDRGK1 (DDRGK domain containing 1)
- DNAJC16 (DnaJ heat shock protein family (Hsp40) member C16)
- EIF2S1 (eukaryotic translation initiation factor 2 subunit alpha)
- ELAPOR1 (endosome-lysosome associated apoptosis and autophagy regulator 1)
- ELAVL1 (ELAV like RNA binding protein 1)
- EMC6 (ER membrane protein complex subunit 6)
- EPG5 (ectopic P-granules 5 autophagy tethering factor)
- FUNDC1 (FUN14 domain containing 1)
- GAA (alpha glucosidase)
- HDAC6 (histone deacetylase 6)
- IRGM (immunity related GTPase M)
- IRGQ (immunity related GTPase Q)
- LAMP2 (lysosome associated membrane protein 2)
- LGALS8 (galectin 8)
- LRBA (LPS responsive beige-like anchor protein)
- MAP1LC3B2 (microtubule associated protein 1 light chain 3 beta 2)
- MFN2 (mitofusin 2)
- MFSD8 (major facilitator superfamily domain containing 8)
- NIPSNAP1 (nipsnap homolog 1)
- NIPSNAP2 (nipsnap homolog 2)
- NIPSNAP3A (nipsnap homolog 3A)
- NIPSNAP3B (nipsnap homolog 3B)
- OGT (O-linked N-acetylglucosamine (GlcNAc) transferase)
- OPTN (optineurin)
- PACS2 (phosphofurin acidic cluster sorting protein 2)
- PDZD8 (PDZ domain containing 8)
- PEX2 (peroxisomal biogenesis factor 2)
- PEX5 (peroxisomal biogenesis factor 5)
- PHB2 (prohibitin 2)
- PIP4K2A (phosphatidylinositol-5-phosphate 4-kinase type 2 alpha)
- PIP4K2B (phosphatidylinositol-5-phosphate 4-kinase type 2 beta)
- PJVK (pejvakin)
- PLEKHM1 (pleckstrin homology and RUN domain containing M1)
- RAB19 (RAB19, member RAS oncogene family)
- RAB1A (RAB1A, member RAS oncogene family)
- RAB1B (RAB1B, member RAS oncogene family)
- RAB1C (RAB1C, member RAS oncogene family (pseudogene))
- RAB23 (RAB23, member RAS oncogene family)
- RAB33A (RAB33A, member RAS oncogene family)
- RAB33B (RAB33B, member RAS oncogene family)
- RAB39A (RAB39A, member RAS oncogene family)
- RAB43 (RAB43, member RAS oncogene family)
- RAB7A (RAB7A, member RAS oncogene family)
- RETREG1 (reticulophagy regulator 1)
- RETREG2 (reticulophagy regulator family member 2)
- RETREG3 (reticulophagy regulator family member 3)
- RIMOC1 (RAB7A interacting MON1-CCZ1 complex subunit 1)
- RNF213 (ring finger protein 213)
- RTN3 (reticulon 3)
- RUBCNL (rubicon like autophagy enhancer)
- RUFY4 (RUN and FYVE domain containing 4)
- SEC62 (SEC62 preprotein translocation factor)
- SMURF1 (SMAD specific E3 ubiquitin protein ligase 1)
- SNX14 (sorting nexin 14)
- SNX30 (sorting nexin family member 30)
- SNX7 (sorting nexin 7)
- SPART (spartin)
- SPATA33 (spermatogenesis associated 33)
- SPG11 (SPG11 vesicle trafficking associated, spatacsin)
- STBD1 (starch binding domain 1)
- STING1 (stimulator of interferon response cGAMP interactor 1)
- STX12 (syntaxin 12)
- TEX264 (testis expressed 264, ER-phagy receptor)
- TIMM23 (translocase of inner mitochondrial membrane 23)
- TMEM41B (transmembrane protein 41B)
- TOM1 (target of myb1 membrane trafficking protein)
- TP53INP1 (tumor protein p53 inducible nuclear protein 1)
- TP53INP2 (tumor protein p53 inducible nuclear protein 2)
- TRAF6 (TNF receptor associated factor 6)
- TRIM32 (tripartite motif containing 32)
- UBA5 (ubiquitin like modifier activating enzyme 5)
- UBAC2 (UBA domain containing 2)
- UBQLN2 (ubiquilin 2)
- UFC1 (ubiquitin-fold modifier conjugating enzyme 1)
- UFL1 (UFM1 specific ligase 1)
- UFM1 (ubiquitin fold modifier 1)
- ULK2 (unc-51 like autophagy activating kinase 2)
- ULK3 (unc-51 like kinase 3)
- USP30 (ubiquitin specific peptidase 30)
- VMP1 (vacuole membrane protein 1)
- VPS11 (VPS11 core subunit of CORVET and HOPS complexes)
- VPS16 (VPS16 core subunit of CORVET and HOPS complexes)
- VPS18 (VPS18 core subunit of CORVET and HOPS complexes)
- VPS33A (VPS33A core subunit of CORVET and HOPS complexes)
- VPS39 (VPS39 subunit of HOPS complex)
- WDR45 (WD repeat domain 45)
- WDR45B (WD repeat domain 45B)
- WDR81 (WD repeat domain 81)
- WIPI1 (WD repeat domain, phosphoinositide interacting 1)
- WIPI2 (WD repeat domain, phosphoinositide interacting 2)
- YKT6 (YKT6 vesicular SNARE protein)
- ZFYVE26 (zinc finger FYVE-type containing 26)

GO term: macroautophagy
The autophagic process that proceeds via the formation of an autophagosome.
Identifier: GO:0016236
Parent terms: is a autophagy
Child terms with annotated genes: mitophagy (53); pexophagy (16); ribophagy (2); aggrephagy (10); nucleophagy (23); reticulophagy (26); glycophagy (12); lipophagy (4); autophagosome-lysosome fusion (20); autophagosome-endosome fusion (1); autophagosome maturation (52); xenophagy (3); autophagosome organization (84)
